GO term: extension of a leading process involved in cell motility in cerebral cortex radial glia guided migration
Species: Macaca mulatta
Database: Gene Ontology annotations
Description: The rearrangements of the microtubule cytoskeleton that result in the extension of a leading process, where this process is involved in the movement of cells along radial glial cells.
Identifier: GO:0021816
Parent terms: is a modulation of microtubule cytoskeleton involved in cerebral cortex radial glia guided migration; is a pseudopodium assembly
Aspect: biological process
Evidence codes: IEA electronic annotation

Genes annotated directly (1):
- SRGAP2 (SLIT-ROBO Rho GTPase activating protein 2): involved in, IEA
